purkinje fiber
Mus musculus, Alliance of Genome Resources curated wild-type expression

Identifier: EMAPA:35718
Parent terms: part of impulse conducting system
Aspect: anatomical structure

Genes expressed here (6):
- Cpne5 (copine V): (TS27, RNA in situ) PMID:31284824
- Gja5 (gap junction protein, alpha 5): (TS28, immunohistochemistry) PMID:11007485; (TS28, immunohistochemistry) PMID:8601030
- Gjc1 (gap junction protein, gamma 1): (TS28, immunohistochemistry) PMID:14732399
- Hcn4 (hyperpolarization-activated, cyclic nucleotide-gated K+ 4): (TS27, RNA in situ) PMID:31284824
- Ntm (neurotrimin): (TS27, RNA in situ) PMID:31284824
- Sp4 (trans-acting transcription factor 4): (TS28, immunohistochemistry) PMID:11007485
